ZNF483 (zinc finger protein 483)
Homo sapiens, ChEA3 tissue library, prostate

Content: genes co-expressed with the factor in samples of this tissue

Co-expressed genes (300):
REV3L, ZNF445, SMAD2, CFLAR, ACOT11, WTIP, MBD5, ANKRD44, NHSL2, ZFP14, ABCA6, PLEKHA5, HELB, AC073333.1, FAM241A, ATXN3, AGO3, ZNF562, CCDC125, DMD, ZNF333, PREX2, LRCH3, STARD9, RBMS3,
RORA, MAGI2, KLRD1, ZNF493, ABCA9, HOOK3, TCAF2, ZNF891, ALG11, CSPG4P12, TEX9, REL, ARID1B, SLC35E3, AL136097.1, RP11-9J18.1, C2CD3, ZNF280D, ALPK1, SHPRH, NOPCHAP1, KIR3DX1, GTF2IRD2, TNRC6B, RP11-10O17.1,
GSG1, ATP9B, CDKL5, ZNF506, NPIPB4, SYNE1, ZNF793, PEAK1, FBXL20, MDM4, CCDC122, PHC3, PBX1, KYNU, AL023806.1, RPAP2, CEP112, CARINH, HLA-DQA1, CHST12, FSIP2, ZBTB25, MPV17L, ZNF431, FGF13,
BAZ2B, ANKRD36, SLC27A5, CATSPER2, PIEZO2, B4GALNT2, ERVW-1, SFT2D2, DPY19L2P2, RPS6KA5, TTC7B, N4BP2L2, NEDD4, ZNF814, OLA1P3, TSSC2, TVP23C, AOPEP, ZNF470, SLFN12L, AKR1B15, CRYBB2P1, NIBAN3, RABGAP1L, AC009060.1,
RP11-124L9.2, MYO9A, C12orf76, MIPOL1, MPDZ, ZNF37BP, ZNF383, ZSCAN30, BNC2, SMG1P1, ZNF382, POLR2J3, ZNF519, POU5F2, ARL17B, CC2D2A, MTO1, WHAMMP3, SETBP1, ZNF26, WDPCP, PCSK7, KLF8, CYB5R4, CLN5,
ZBTB20, TPH2, LPP, STK33, MYORG, ORC4, RP11-455G16.1, CAPS2, ITK, ZNF417, ZNF264, ODF2L, SMG1P7, KALRN, GOLGA8N, BLTP1, TMEM45A, LINC02898, FRK, C4BPB, KPNA5, PDE6A, SBF2, ABRAXAS1, FAM221A,
GABPB2, ZC3H11D, TET2, USP49, ANKLE1, CHD9, OPHN1, CNKSR3, PCDHA4, PPP1R12B, ATM, KIAA1328, SHROOM4, SSBP2, INTU, AMN1, KCNE4, KLHL6, SLC8A1, NKTR, APOL4, GPATCH2L, TMEM212, MORC4, ARL10,
DDHD1, C4orf36, ZNF670-ZNF695, TBCK, DRC8, ZNF347, RGPD5, CCDC30, INO80D, IRGQ, CYB5R5, UNC80, SMG1, SLC14A2, INO80C, ZNF841, HERC2P5, SPDYE16, GADL1, ZEB2, HLA-L, TAF8, MED28, FAT4, VPS53,
NPHP3, HERC2P8, RP11-307A17.2, TSPAN10, ZNF611, ASH1L, SYTL4, MACF1, PIGL, DIP2C-AS1, GK5, BLOC1S6, MCF2L2, PEX26, NBPF9, MACROD2, BBIP1, ICA1L, RP11-308D16.2, GLIPR1L2, ITGA1, RUNX1T1, SCN7A, FAM227A, EFHC1,
HERC1, ZNF141, ASPA, SULT1B1, MTRFR, ENOSF1, SSTR2, ZNF660, RILPL2, CDH8, TIAM2, SHC4, ZNF621, NTRK3, FAM228B, CPLANE1, EXOSC6, ATAD2B, RP11-274B21.1, AP4S1, MLYCD, ASTN2, HYKK, KANSL1, SPATA6L,
UBAP1L, KMT2A, TOGARAM2, SCART1, FAM47E, ADCY2, CARD8, PLA2R1, BCO2, PARP15, HTN1, GYG2P1, ABI2, TSHZ2, ASB3, CA5B, RYR3, INTS6, ABCA5, METTL21A, UBN2, BCAS3, ZNF283, ATXN1, SYNPO2,
ZNF471, RGPD8, CACNB4, RUFY3, ZNF277, LRRC37A3, KIAA0825, ZNF587B, NOTCH2NLA, PRDM5, PPP2R2B, ZNF549, CACNA1A, GALR1, ZNF224, AC008072.1, C15orf40, HINFP, AKAP13, ZNF850, ZNF587, THADA, ZDHHC15, SLC60A2, PTCHD1
